Organism: Xenopus laevis
Source: Alliance of Genome Resources disease annotations
Evidence codes: IEA electronic annotation

Associated genes (2):
- htra1.S (htra serine peptidase 1 S homeolog): implicated via orthology, IEA based on HTRA1 (Hsa)
- htra1.L (htra serine peptidase 1 L homeolog): implicated via orthology, IEA based on HTRA1 (Hsa)

Disease: autosomal recessive cerebral arteriopathy with subcortical infarcts and leukoencephalopathy 2
A CADASIL characterized by alopecia, spondylosis, and progressive motor dysfunction and dementia. Onset is usually in the second or third decade that has material basis in homozygous or compound heterozygous mutation in the HTRA1 gene on chromosome 10q26.
Identifier: DOID:0061228
Synonyms: CARASIL2; CARASIL syndrome 2; CEREBRAL AUTOSOMAL RECESSIVE ARTERIOPATHY WITH SUBCORTICAL INFARCTS AND LEUKOENCEPHALOPATHY; Cerebrovascular Disease with Thin Skin, Alopecia, and Disc Disease; Familial Young-Adult-Onset Arteriosclerotic Leukoencephalopathy with Alopecia and Lumbago without Arterial Hypertension; HTRA1-RELATED CEREBRAL SMALL VESSEL DISEASE
Parent terms: is a autosomal recessive disease; is a spinal disease; is a CADASIL; is a cerebral infarction; is a Leukoencephalopathies; is a alopecia
